# phosphoglycerate mutase activity

Organism: Drosophila melanogaster
Source: Gene Ontology annotations
Aspect: molecular function
Evidence codes: IBA biological aspect of ancestor; IDA direct assay; IEA electronic annotation; ISS sequence or structural similarity

Catalysis of the reaction: (2R)-2-phosphoglycerate = (2R)-3-phosphoglycerate.

Genes annotated directly (3):
- CG7059 (uncharacterized protein): enables, IEA
- Pglym78 (Phosphoglyceromutase 78): enables, IEA; ISS; IBA
- Pglym87 (Phosphoglyceromutase 87): enables, IEA; ISS; IBA

Shown not to apply (1):
- Pgam5 (Phosphoglycerate mutase 5): enables, IDA PMID:19590015

Identifier: GO:0004619
Synonyms: PGM
Parent terms: is a intramolecular phosphotransferase activity
